# response to osmotic stress (GO:0006970)

Organism: Drosophila melanogaster
Source: FlyEnrichr library GO Biological Process GeneRIF
Set type: genes linked to the term through PubMed papers that mention both

Genes (9):
- fray (frayed)
- Egfr (Epidermal growth factor receptor)
- Mhc (Myosin heavy chain)
- mir-bft (bereft)
- Ncc69 (sodium chloride cotransporter 69)
- 192347
- Treh (Trehalase)
- Tps1 (Trehalose-6-phosphate synthase 1)
- Wnk (Wnk kinase)
